Compound: PD232977
Species: Homo sapiens
Database: Probes & Drugs

Targets (6):
- GAA (alpha glucosidase): biochemical pActivity 5.1
- RXFP1 (relaxin family peptide receptor 1): biochemical pActivity 4.5
- IRAK4 (interleukin 1 receptor associated kinase 4): biochemical pActivity 7.62
- NPSR1 (neuropeptide S receptor 1): biochemical pActivity 4.6
- KDM4E (lysine demethylase 4E): biochemical pActivity 5.45
- ALDH1A1 (aldehyde dehydrogenase 1 family member A1): biochemical pActivity 4.6
